Organism: Dictyostelium discoideum
Source: Gene Ontology annotations
Aspect: biological process
Evidence codes: IBA biological aspect of ancestor

Genes annotated directly (1):
- DDB_G0278937 (hypothetical protein): involved in, IBA

Further genes annotated to more specific terms (5):
DDB_G0276633, DDB_G0276531, DDB_G0289461, DDB_G0277337, DDB_G0290623

GO term: mitochondrial RNA 3'-end processing
Any process involved in forming the mature 3' end of an RNA molecule transcribed from a mitochondrial genome; occurs in the mitochondrion.
Identifier: GO:0000965
Parent terms: is a mitochondrial RNA processing; is a RNA 3'-end processing
Child terms with annotated genes: mitochondrial mRNA 3'-end processing (1); mitochondrial tRNA 3'-end processing (4)
